GO term: phosphorylase kinase complex
Species: Xenopus laevis
Database: Gene Ontology annotations
Description: An enzyme complex that catalyzes the phosphorylation of phosphorylase b to form phosphorylase a.
Identifier: GO:0005964
Parent terms: is a serine/threonine protein kinase complex; part of cytoplasm
Aspect: cellular component
Evidence codes: IEA electronic annotation

Genes annotated directly (3):
- phkg1.L (phosphorylase kinase, gamma 1 (muscle) L homeolog): part of, IEA
- phkg1.S (phosphorylase kinase, gamma 1 (muscle) S homeolog): part of, IEA
- phkg2.L (phosphorylase kinase, gamma 2 (testis) L homeolog): part of, IEA
